GO term: galactolipase activity
Species: Bos taurus
Database: Gene Ontology annotations
Description: Catalysis of the reaction: a 1,2-diacyl-3-O-(beta-D-galactosyl)-sn-glycerol + 2 H2O = 3-beta-D-galactosyl-sn-glycerol + 2 a fatty acid + 2 H+.
Identifier: GO:0047714
Parent terms: is a lipase activity; is a carboxylic ester hydrolase activity
Aspect: molecular function
Evidence codes: IBA biological aspect of ancestor; IEA electronic annotation; ISS sequence or structural similarity

Genes annotated directly (1):
- PNLIPRP2 (pancreatic lipase related protein 2): enables, IEA; ISS; IBA
